# HP_IMMUNOLOGIC_HYPERSENSITIVITY

Organism: Homo sapiens
Source: MSigDB 2026.2.Hs, Human Phenotype Ontology

Immunologic hypersensitivity. Immunological states where the immune system produces harmful responses upon reexposure to sensitizing antigens. [https://www.st-andrews.ac.uk/~gdk/bl4217web/Gp3%20Ref%20list/hypersensitivity%20printed.pdf]

Members (264):
ABCC9, ADA, ADAMTSL2, AFF4, AGR2, AIRE, ALDH3A2, ALG9, ALMS1, ALOX5, AMOTL1, ARL6, ARPC5, ARSL, ARVCF, ASXL1, BBIP1, BBS1, BBS10, BBS12, BBS2, BBS4, BBS5, BBS7, BBS9,
BCL11B, BICRA, C4A, CAMK2B, CARD10, CARD11, CARMIL2, CASP8, CBL, CCDC28B, CCL11, CCR1, CD274, CDC42BPB, CDH3, CDK4, CDKN1C, CDON, CDSN, CEACAM3, CEACAM6, CEP19, CEP290, CFAP418, CFAP54,
CFTR, CHD1, CIROZ, CLCA4, COMT, COX4I2, CPN1, CREBBP, CRELD1, CRIPTO, CSTA, CTLA4, DCTN4, DDX41, DISP1, DLL1, DNASE1L3, DOCK8, DPP9, DSG1, EDNRA, ELN, ELOVL4, EP300, ERAP1,
ERCC2, ERI1, FAS, FBN1, FBXO11, FCGR2A, FGF8, FGFR1, FLG, FLT3LG, FOCAD, FOXH1, FOXP1, FOXP2, FOXP3, GAS1, GCLC, GGT1, GINS3, GLI2, GNB1, GNB2, GP1BA, GP1BB, GP9,
GPR35, GRHL2, GSTM3, GUK1, HFE, HIRA, HLA-B, HLA-DPB1, HLA-DQA1, HLA-DQB1, HLA-G, HMGA2, HMOX1, HNMT, HPD, IDS, IFNGR1, IFT172, IFT27, IFT56, IFT74, IGF2, IGHG2, IGKC, IL10,
IL12A, IL12A-AS1, IL12RB1, IL13, IL23R, IL6ST, IPO8, IRF5, ITGAV, ITPR3, IVNS1ABP, JAK1, JMJD1C, KCNN4, KDM6B, KIT, KLRC4, KRT74, LGI1, LIFR, LIG4, LMX1B, LRBA, LRRC7, LTBP3,
LYN, LZTFL1, MED12, MEFV, MIA3, MIF, MKKS, MKS1, MLXIPL, MMEL1, MST1, MTOR, MUC7, NEK9, NFKB2, NKX2-1, NOD2, NODAL, NPHP1, ODAD3, ODC1, OSBPL2, PEPD, PEX5, PGM3,
PLAG1, PLCG2, POLD3, PORCN, POU2AF1, PSTPIP1, PTCH1, PTCRA, PTGER2, RBM8A, RELB, RFX7, RIC1, RNU6ATAC, RREB1, RUNX1, SATB2, SCAPER, SCGB3A2, SCLT1, SCN4A, SDCCAG8, SDHD, SEC24C, SEMA4D,
SERPINA1, SGSM3, SHH, SIK3, SIX3, SLC11A1, SLC19A1, SLC26A9, SLC27A4, SLC6A14, SLC9A3, SMAD2, SMAD3, SOCS1, SOX6, SPIB, SPINK5, SPTBN1, SRCAP, SRSF2, STAT3, STAT4, STAT5B, STAT6, STX1A,
STXBP1, SUFU, TALDO1, TBC1D7, TBCK, TBK1, TBX1, TBX21, TCF4, TCP1, TET2, TGFB1, TGFB2, TGFB3, TGFBR1, TGFBR2, TGIF1, TGM5, TLR4, TM2D3, TNF, TNFSF15, TNPO3, TRAF3, TRAIP,
TRIM32, TTC8, UBAC2, UBAP2L, UFD1, UNC13A, UNC45A, USP7, VPS51, WAC, WDPCP, WDR11, ZIC2, ZNF699

Exact source: HP:0100326
